GO term: plasma kallikrein-kinin cascade
Species: Bos taurus
Database: Gene Ontology annotations
Description: A series of reactions that takes place outside the cell occurring in response to tissue damage and initiated within blood plasma by the action of activated Factor XII (Hageman Factor) on prekallikrein to convert it to plasma kallikrein, and the subsequent reaction of plasma kallikrein with high molecular weight kininogen. The ultimate product of the plasma kallikrein-kinin cascade is bradykinin, an agent known to induce smooth muscle contraction, vasoconstriction, and increased vascular permeability.
Identifier: GO:0002353
Parent terms: is a kinin cascade
Child terms with annotated genes: Factor XII activation (1)
Aspect: biological process
Evidence codes: IEA electronic annotation

Genes annotated directly (1):
- F12 (coagulation factor XII): involved in, IEA
